complex cortical dysplasia with other brain malformations 2
Xenopus laevis, Alliance of Genome Resources disease annotations

A complex cortical dysplasia with other brain malformations that has material basis in autosomal dominant inheritance of heterozygous mutation in the kinesin family member 5C (KIF5C) gene on chromosome 2q23.

Identifier: DOID:0090133
Synonyms: CDCBM2
Parent terms: is a autosomal dominant disease; is a complex cortical dysplasia with other brain malformations
Evidence codes: IEA electronic annotation

Associated genes (2):
- kif5c.S (kinesin family member 5C S homeolog): implicated via orthology, IEA based on KIF5C (Hsa)
- kif5c.L (kinesin family member 5C L homeolog): implicated via orthology, IEA based on KIF5C (Hsa)
